Organism: Homo sapiens
Source: ChEA3 tissue library, cervix
Content: genes co-expressed with the factor in samples of this tissue

Co-expressed genes (300):
CHUK, ABCB10, CHEK1, WDR43, SUV39H2, KIF18A, SINHCAF, POLR1B, WDR3, RFC4, USP28, NAE1, TFB2M, TAF4B, ORC5, WDR36, DDX20, SMN2, TAF5, NUP43, CRLS1, BRAP, NMD3, XPOT, RAD51AP1,
PDCD2, RBBP7, WDR75, RPAP3, PRPSAP2, PDIK1L, CAND1, CCDC43, TSR1, NDC80, USP39, RFC3, CEP57, AUNIP, KNSTRN, UBA2, POLE2, RHOT1, GTF2H2C_2, OTUD6B, TMPO, GFM2, YARS2, GRSF1, HLTF,
NUP107, NDUFAF6, IPO11, TIGD2, GCFC2, CT45A6, KICS2, NOL11, TRUB1, PDZD8, DDHD2, DIMT1, KIF23, NFXL1, GTF3C3, JADE3, RABEP1, ZW10, ZNF148, UTP18, DNM1L, FBXW2, HSDL2, AQR, PPP1R9A,
DCLRE1A, UMPS, PDE1A, PPAT, FBXO28, RARS1, ICE2, UIMC1, LRPPRC, RPSA, INTS13, IREB2, TAF2, NUP133, UCHL5, FASTKD3, FAF1, ZNF286A, SBNO1, PACRGL, LIN9, PRMT3, NCAPG, NUDT19, PARPBP,
MSH6, GNL3, RMND5A, LARP4, AKAP10, EXO1, DHX15, HSPA9, ZNF473, MRS2, NUP88, AP3M1, CLNS1A, SLC25A38, TCEA1, MTFR1, DUS4L, C10orf88, AFG3L2, AGPAT5, SUPV3L1, ZFAND1, PDS5A, NADK2, KLHL23,
RAB30, GMPS, SFXN4, FANCD2, TXNRD3, MAK16, DDX52, ATF1, AGTPBP1, RMP64, DNA2, SMIM13, GPHRB, TOPBP1, DSCC1, RNASEH1, MRPL19, STRBP, TUBE1, WAPL, TOM1L1, IARS1, MFN1, UTP15, CEBPG,
TEX10, LDHB, CDC45, RBAK, STARD7, RBBP5, BPNT1, POC5, RFK, TOMM70, CDK1, RRM1, SHLD2, MATR3, NOC3L, PRKAR2A, ZNF639, RRP15, CDYL, NAA35, SF3A3, GPHRA, ISCA1, MLH1, TRMT1L,
RPRD1A, PPP4R3B, DNAAF2, SNRNP48, TRIT1, SLC19A2, IDE, RBBP4, ZNF507, CAPN7, SMARCAD1, XPO4, FAM27E3, GFM1, RUVBL1, NCBP1, TWNK, XPO1, TRMT11, BUB1B, AHCTF1, E2F6, PPP1CC, RP11-61N20.3, RP11-717K11.2,
NUP58, GLMN, PIGW, PRIM1, SCO1, NIPA1, MND1, ZCCHC4, NOL8, SLC35G1, DRG1, RRP36, NPM1, ALG2, GART, MRPL3, RP11-564D11.3, ZNF232, OIP5, IFT56, RP11-288C17.1, C5orf34, RAD54B, IFT81, UBE3C,
CEP152, NUP205, FAM216A, KLHL11, CDC7, USP7, HAUS6, NAP1L1, KIF15, CMTR2, USP1, ITGB3BP, SIRT1, CNOT7, NSMCE4A, MTREX, METTL2A, MFF, INTS14, CENPU, INTS10, CTC-455F18.3, BRIX1, RINT1, PSIP1,
SENP1, HEATR1, PMS2P4, SCML2, KBTBD2, NPM1P9, TRIM33, FANCI, U2SURP, CDC25C, FBXO9, TCP1, ZWILCH, RABGGTB, WDCP, MEMO1, PTK2, GTF2E1, CCNB1, PRRG1, ECPAS, ECT2, SELENOI, SSX2IP, MRPS16,
PIAS2, FAAH2, TRIML2, CENPH, PRPF40A, RERG, SNX25, HSP90B2P, NAA15, MIGA1, HEATR3, ETAA1, RP11-758G22.2, CALHM1, FIGNL1, AC004381.6, MCMBP, PAWR, TADA1, CCNB2, NUDCD1, RAD18, NF2, CT45A10, FBXO7

Transcription factor: PCGF6 (polycomb group ring finger 6)
